mesoderm formation (GO:0001707)
Homo sapiens, miEAA, GO Annotations indirect mature

microRNAs (192):
hsa-miR-146a-5p, hsa-miR-1324, hsa-miR-100-3p, hsa-miR-6743-5p, hsa-miR-6721-5p, hsa-let-7a-3p, hsa-miR-6778-5p, hsa-miR-6800-3p, hsa-miR-6736-3p, hsa-miR-4676-3p, hsa-miR-483-3p, hsa-miR-148a-3p, hsa-miR-3184-5p, hsa-miR-93-5p, hsa-miR-203a-3p, hsa-miR-372-5p, hsa-miR-892c-3p, hsa-miR-1910-3p, hsa-miR-503-5p, hsa-miR-4716-5p, hsa-miR-505-3p, hsa-miR-624-3p, hsa-miR-125a-5p, hsa-miR-937-5p, hsa-miR-4502,
hsa-miR-6787-3p, hsa-miR-6799-5p, hsa-miR-381-3p, hsa-miR-93-3p, hsa-miR-145-5p, hsa-miR-32-5p, hsa-miR-103a-2-5p, hsa-miR-4772-3p, hsa-miR-377-3p, hsa-miR-652-3p, hsa-miR-708-5p, hsa-miR-142-3p, hsa-miR-484, hsa-miR-22-3p, hsa-miR-642a-5p, hsa-miR-1267, hsa-miR-2276-5p, hsa-miR-193b-3p, hsa-miR-153-3p, hsa-miR-15b-5p, hsa-miR-4469, hsa-miR-196a-3p, hsa-miR-30d-5p, hsa-miR-548g-3p, hsa-miR-7152-5p,
hsa-miR-27b-3p, hsa-miR-20a-5p, hsa-miR-135a-5p, hsa-miR-181a-5p, hsa-miR-30c-2-3p, hsa-miR-28-5p, hsa-miR-30c-5p, hsa-miR-34a-5p, hsa-miR-211-5p, hsa-miR-550b-3p, hsa-let-7f-1-3p, hsa-miR-181b-5p, hsa-miR-18a-5p, hsa-miR-200b-3p, hsa-miR-324-5p, hsa-miR-503-3p, hsa-miR-149-3p, hsa-miR-8485, hsa-miR-92b-3p, hsa-miR-30e-5p, hsa-miR-603, hsa-miR-206, hsa-miR-490-5p, hsa-miR-302d-5p, hsa-let-7f-2-3p,
hsa-miR-302c-3p, hsa-miR-181c-5p, hsa-miR-6072, hsa-miR-135b-5p, hsa-miR-486-3p, hsa-miR-302b-5p, hsa-miR-425-5p, hsa-miR-4693-5p, hsa-miR-30b-5p, hsa-miR-192-5p, hsa-miR-34c-5p, hsa-miR-19b-3p, hsa-miR-30b-3p, hsa-miR-6511a-5p, hsa-miR-6892-3p, hsa-miR-2115-3p, hsa-miR-6779-5p, hsa-miR-106a-3p, hsa-miR-300, hsa-miR-1185-1-3p, hsa-miR-495-5p, hsa-miR-361-5p, hsa-miR-219a-5p, hsa-miR-26b-5p, hsa-miR-181d-5p,
hsa-miR-7855-5p, hsa-miR-548c-3p, hsa-miR-335-5p, hsa-miR-371a-5p, hsa-miR-548av-3p, hsa-miR-6744-3p, hsa-miR-128-3p, hsa-miR-3941, hsa-miR-4757-5p, hsa-miR-155-5p, hsa-miR-506-3p, hsa-miR-1233-5p, hsa-miR-3689a-3p, hsa-miR-17-5p, hsa-miR-4763-3p, hsa-miR-205-5p, hsa-miR-130a-3p, hsa-miR-488-5p, hsa-miR-1273h-5p, hsa-miR-6792-3p, hsa-miR-6501-5p, hsa-miR-944, hsa-miR-6883-5p, hsa-miR-199a-5p, hsa-miR-5702,
hsa-let-7b-3p, hsa-miR-128-1-5p, hsa-let-7g-5p, hsa-miR-5680, hsa-miR-106b-5p, hsa-miR-410-3p, hsa-miR-519d-3p, hsa-miR-1228-3p, hsa-miR-3615, hsa-miR-200a-3p, hsa-miR-100-5p, hsa-miR-1827, hsa-miR-6756-5p, hsa-miR-27a-3p, hsa-miR-342-3p, hsa-miR-19a-3p, hsa-miR-3612, hsa-miR-4722-5p, hsa-miR-6890-3p, hsa-miR-3139, hsa-miR-3689b-3p, hsa-miR-4688, hsa-miR-215-5p, hsa-miR-18b-5p, hsa-miR-21-5p,
hsa-miR-7106-5p, hsa-miR-6766-5p, hsa-miR-323a-3p, hsa-miR-132-3p, hsa-miR-362-3p, hsa-miR-423-5p, hsa-miR-125b-1-3p, hsa-miR-192-3p, hsa-miR-188-5p, hsa-miR-6780a-5p, hsa-miR-374a-3p, hsa-miR-3613-3p, hsa-miR-3689c, hsa-miR-1207-5p, hsa-miR-375-3p, hsa-miR-4728-5p, hsa-miR-204-5p, hsa-miR-4666a-3p, hsa-miR-1304-3p, hsa-miR-129-5p, hsa-miR-98-3p, hsa-miR-2467-3p, hsa-miR-92a-3p, hsa-miR-30a-5p, hsa-miR-329-3p,
hsa-miR-4691-5p, hsa-miR-20b-5p, hsa-miR-7-5p, hsa-miR-6785-5p, hsa-miR-1185-2-3p, hsa-miR-212-3p, hsa-miR-452-5p, hsa-miR-6891-3p, hsa-miR-34b-3p, hsa-miR-486-5p, hsa-miR-122-5p, hsa-miR-6805-5p, hsa-miR-650, hsa-miR-1266-3p, hsa-miR-4789-5p, hsa-miR-124-3p, hsa-miR-5089-3p
